# Baraitser-Winter cerebrofrontofacial syndrome

Organism: Homo sapiens
Source: GenCC gene-disease validity submissions

Genes (2):
- ACTG1 (actin gamma 1): supportive (autosomal dominant, Orphanet) PMID:22366783
- ACTB (actin beta): definitive (autosomal dominant, ClinGen) PMID:16685646 PMID:22366783; supportive (autosomal dominant, Orphanet) PMID:22366783

Identifier: MONDO:0017579
